Organism: Mus musculus
Source: Gene Ontology annotations
Aspect: biological process
Evidence codes: ISO sequence orthology

Genes annotated directly (1):
- Adipoq (adiponectin, C1Q and collagen domain containing): involved in, ISO

Further genes annotated to more specific terms (32):
- Rangap1 (RAN GTPase activating protein 1)
- Hdac3 (histone deacetylase 3)
- Aldh7a1 (aldehyde dehydrogenase family 7, member A1)
- Ywhab (tyrosine 3-monooxygenase/tryptophan 5-monooxygenase activation protein, beta polypeptide)
- Chp1 (calcineurin-like EF hand protein 1)
- Sirt6 (sirtuin 6)
- Cabp1 (calcium binding protein 1)
- Tgs1 (trimethylguanosine synthase 1)
- Csprs (component of Sp100-rs)
- Sp100 (nuclear antigen Sp100)
- Nf1 (neurofibromin 1)
- Pkig (protein kinase inhibitor, gamma)
- Ufm1 (ubiquitin-fold modifier 1)
- Akap1 (A kinase anchor protein 1)
- Cd36 (CD36 molecule)
- Pkia (protein kinase inhibitor, alpha)
- Apod (apolipoprotein D)
- Fermt1 (fermitin family member 1)
- Angpt1 (angiopoietin 1)
- Ei24 (etoposide induced 2.4 mRNA)
- Txn1 (thioredoxin 1)
- Hnf4a (hepatic nuclear factor 4, alpha)
- Rab23 (RAB23, member RAS oncogene family)
- Fam76b (family with sequence similarity 76, member B)
- Mdfic (MyoD family inhibitor domain containing)
- Gbp4 (guanylate binding protein 4)
- Cdk5 (cyclin dependent kinase 5)
- Ywhae (tyrosine 3-monooxygenase/tryptophan 5-monooxygenase activation protein, epsilon polypeptide)
- Park7 (Parkinson disease (autosomal recessive, early onset) 7)
- Bard1 (BRCA1 associated RING domain 1)
- Sumo1 (small ubiquitin-like modifier 1)
- Nfkbia (nuclear factor of kappa light polypeptide gene enhancer in B cells inhibitor, alpha)

GO term: negative regulation of intracellular protein transport
Any process that decreases the frequency, rate or extent of the directed movement of proteins within cells.
Identifier: GO:0090317
Parent terms: is a negative regulation of intracellular transport; is a regulation of intracellular protein transport; is a negative regulation of protein transport
Regulates: negatively regulates intracellular protein transport
Child terms with annotated genes: negative regulation of protein import into nucleus (22); negative regulation of protein export from nucleus (9); negative regulation of endosome to plasma membrane protein transport (1)
